# MPT_INCREASED_RESPIRATORY_SYSTEM_TUMOR_INCIDENCE

Organism: Mus musculus
Source: MSigDB 2026.2.Mm, tumour phenotype ontology

greater than the expected number of tumors originating in the respiratory system in a given population in a given time period

Members (102):
- Abraxas1 (BRCA1 A complex subunit)
- Abraxas2 (BRISC complex subunit)
- Atad5 (ATPase family, AAA domain containing 5)
- Aurka (aurora kinase A)
- Bap1 (Brca1 associated protein 1)
- Becn1 (beclin 1, autophagy related)
- Bin3 (bridging integrator 3)
- Braf (B-Raf proto-oncogene, serine/threonine kinase)
- Btg3 (BTG anti-proliferation factor 3)
- Bub1 (BUB1, mitotic checkpoint serine/threonine kinase)
- Bub1b (BUB1B, mitotic checkpoint serine/threonine kinase)
- Cbx7 (chromobox 7)
- Cdkn1a (cyclin dependent kinase inhibitor 1A)
- Cdkn1b (cyclin dependent kinase inhibitor 1B)
- Cdkn2a (cyclin dependent kinase inhibitor 2A)
- Cdkn2c (cyclin dependent kinase inhibitor 2C)
- Cep57 (centrosomal protein 57)
- Chuk (conserved helix-loop-helix ubiquitous kinase)
- Col1a1 (collagen, type I, alpha 1)
- Cul9 (cullin 9)
- Dclre1a (DNA cross-link repair 1A)
- Dkc1 (dyskeratosis congenita 1, dyskerin)
- Dna2 (DNA replication helicase/nuclease 2)
- Dnai7 (dynein axonemal intermediate chain 7)
- Dok1 (docking protein 1)
- Dok2 (docking protein 2)
- Dok3 (docking protein 3)
- E2f1 (E2F transcription factor 1)
- Eaf2 (ELL associated factor 2)
- F3 (coagulation factor III, tissue factor)
- Fdxr (ferredoxin reductase)
- Fen1 (flap structure specific endonuclease 1)
- Fzr1 (fizzy and cell division cycle 20 related 1)
- Gprc5a (G protein-coupled receptor, family C, group 5, member A)
- Gpx7 (glutathione peroxidase 7)
- Hace1 (HECT domain and ankyrin repeat containing, E3 ubiquitin protein ligase 1)
- Hck (Hck proto-oncogene, Src family tyrosine kinase)
- Hic1 (hypermethylated in cancer 1)
- Ifng (interferon gamma)
- Il12rb2 (interleukin 12 receptor, beta 2)
- Klf14 (Kruppel-like transcription factor 14)
- Kras (Kras proto-oncogene, GTPase)
- Lmo7 (LIM domain only 7)
- Lpo (lactoperoxidase)
- Lzts1 (leucine zipper, putative tumor suppressor 1)
- Mad1l1 (MAD1 mitotic arrest deficient 1-like 1)
- Mad2l1 (MAD2 mitotic arrest deficient-like 1)
- Mcm4 (minichromosome maintenance complex component 4)
- Men1 (multiple endocrine neoplasia 1)
- Mlh1 (mutL homolog 1)
- Msh2 (mutS homolog 2)
- Nbn (nibrin)
- Ndrg2 (N-myc downstream regulated gene 2)
- Nf1 (neurofibromin 1)
- Nf2 (neurofibromin 2)
- Nkx2-9 (NK2 homeobox 9)
- Nudt1 (nudix hydrolase 1)
- Ogg1 (8-oxoguanine DNA-glycosylase 1)
- Pcbp4 (poly(rC) binding protein 4)
- Pinx1 (PIN2/TERF1 interacting, telomerase inhibitor 1)
- Plk1 (polo like kinase 1)
- Plk3 (polo like kinase 3)
- Pold1 (polymerase (DNA directed), delta 1, catalytic subunit)
- Pole (polymerase (DNA directed), epsilon)
- Ppp2r1a (protein phosphatase 2, regulatory subunit A, alpha)
- Prdm2 (PR domain containing 2, with ZNF domain)
- Prdx1 (peroxiredoxin 1)
- Prf1 (perforin 1 (pore forming protein))
- Psmb9 (proteasome (prosome, macropain) subunit, beta type 9 (large multifunctional peptidase 2))
- Ranbp2 (RAN binding protein 2)
- Rassf1 (Ras association (RalGDS/AF-6) domain family member 1)
- Rassf5 (Ras association (RalGDS/AF-6) domain family member 5)
- Rb1 (RB transcriptional corepressor 1)
- Rint1 (RAD50 interactor 1)
- Robo1 (roundabout guidance receptor 1)
- S100a4 (S100 calcium binding protein A4)
- S1pr2 (sphingosine-1-phosphate receptor 2)
- Scrib (scribbled planar cell polarity)
- Sirt2 (sirtuin 2)
- Slc33a1 (solute carrier family 33 (acetyl-CoA transporter), member 1)
- Smad4 (SMAD family member 4)
- Smad9 (SMAD family member 9)
- Smg1 (SMG1 nonsense mediated mRNA decay associated PI3K related kinase)
- Spry2 (sprouty RTK signaling antagonist 2)
- Sptbn1 (spectrin beta, non-erythrocytic 1)
- Srpx (sushi-repeat-containing protein)
- Ssbp2 (single-stranded DNA binding protein 2)
- Tbrg1 (transforming growth factor beta regulated gene 1)
- Tgfbi (transforming growth factor, beta induced)
- Tnk1 (tyrosine kinase, non-receptor, 1)
- Tom1l2 (target of myb1-like 2 (chicken))
- Tpx2 (TPX2, microtubule-associated)
- Trim62 (tripartite motif-containing 62)
- Trp53 (transformation related protein 53)
- Trp63 (transformation related protein 63)
- Trp73 (transformation related protein 73)
- Tsc2 (TSC complex subunit 2)
- Usp24 (ubiquitin specific peptidase 24)
- Usp44 (ubiquitin specific peptidase 44)
- Wwox (WW domain-containing oxidoreductase)
- Xpa (xeroderma pigmentosum, complementation group A)
- Xpc (xeroderma pigmentosum, complementation group C)

Exact source: MP:0010298
